# PMC2083698__F6

Organism: Homo sapiens
Source: Harmonizome dataset PFOCR Pathway Figure Associations 2024
Set type: pathway
Association: protein-pathway associations extracted from figures in published literature
Measurement: association by literature curation

Promiscuous Mutations Activate the Non-Canonical NF-kB Pathway in Multiple Myeloma (Pathway Figure Optical Character Recognition, )

Genes (8):
TAB2, LTB, BCL3, LTBR, CYLD, TRAF3, TRAF2, NFKB1

Study: PMC2083698
Link: https://pfocr.wikipathways.org/figures/PMC2083698__F6.html
